Organism: Homo sapiens
Source: ChEA3 tissue library, cervix
Content: genes co-expressed with the factor in samples of this tissue

Co-expressed genes (300):
NHLH1, PEX14, ATP6V0C, RTN4R, ZNF296, MLF2, TRIM26, CBFA2T3, RHOV, POLDIP3, NICOL1, C6orf136, TLX3, HEY2, PVRIG2P, GRINA, SOX18, GET3, RTN4RL2, OTX1, LRFN1, BARX1, S1PR5, AL034550.1, PFDN6,
CHCHD6, RP11-77K12.1, LY6E, KLF18, SDF2L1, SNCG, DLX3, RP11-80H5.5, PES1, USP2, RTN4RL1, CPLX1, CBX8, PHF23, ZNF212, EMC6, HOXC13, RPRM, ABCC11, GJD3, EFNA2, TFG, MIF, NKX2-1, TRIM6-TRIM34,
MRPL23, RPS16P9, POLRMTP1, RP11-251G23.2, RP11-114H7.1, ISL2, CACNG3, FAM174C, TESK1, CCNO, ZNF777, NKX2-8, TFPT, MMP15, AC003006.7, WBP11, RPL36, RNF126, FOXO6, RP11-352E6.2, ALKBH7, RP11-831H9.11, SLC25A22, TRIP10, CLTB,
CTXN1, NRARP, HPD, AC009299.5, GOLGA8UP, ARHGDIA, NME4, RAB5C, CBX4, ARL4D, MRPL4, IQSEC2, MNX1, NRGN, CXXC1, ZNF628, GADD45GIP1, RP11-342M3.2, LRRC26, C19orf53, ARL8A, RP11-317N8.4, CCDC116, SPATC1L, RP1-169K13.3,
MRPS34, JSRP1, DUSP9, AC112497.1, CH507-9B2.2, DRD4, RP11-159J3.1, MRPS26, EIF4A1P7, MAPK4, YBX1P2, GRIN2D, HRCT1, MCAT, DDX54, MTCO2P22, MRPL41, RP5-1061H20.3, NDUFB10, AC006011.4, REEP6, UBE2M, ERF, CLPP, SAP25,
INO80B, RP11-889L3.4, BORCS6, USF2, RAB35, PEMT, CITED4, CTD-2410N18.5, CLPTM1, KLF16, RPL23AP57, RP11-174O3.1, ALG3, CTU1, BPIFB4, DAXX, FRAT2, MRPL34, PFN1, RANBP3, CCDC124, SART1, CCDC137, ATP5MF-PTCD1, ADAMTSL5,
DNMT3B, TEAD4, CDC20, GSK3A, CTD-2021A8.2, ZNF77, HDGF, RP11-474G23.1, IRX3, POMGNT2, NR1H2, SYNGR3, B4GALT3, ASS1P12, NR2F6, AP1S1, ISM1, LAGE3, ZCCHC3, CXorf58, DDX23, UBTF, PLPPR2, SF3A1, OAF,
PAK4, RBM42, EXOSC4, MPV17L2, RAB11B, RP11-244F12.1, WBP2, CDC34, CCDC107, ITPA, FAM171A2, CSAG4, CFL1, PLK1, INPP5J, MKRN4P, RP11-350E12.5, BCL9, ATN1, LYPD3, CDR2L, RTL8A, RP11-321N4.5, AMHR2, PDXP,
RPS11, ATG4D, PRSS23, RARG, DNMT3L, CTC-554D6.1, FSCN1, LGMNP1, SYT7, KLHL38, AC009065.1, RPLP2P1, SRIP3, NOC2LP1, PAGE1, FAM78A, ITPKA, NMT1, HOXD4, RP11-446E24.4, RP1-4G17.5, EEF1A1P34, CHCHD10, U2AF2, ADM5,
RPIA, MEF2B, RP11-108O10.8, PRRX2, PRELID1P1, CAMK2N2, ZIC2, SCYL1, CAMSAP3, TMEM160, FMC1-LUC7L2, FYN, H3P44, TRAPPC1, PACSIN1, TUFM, IGHVII-44-2, DLX2, CEBPA, CYCSP6, TLE5, SYCE3, BPIFA2, HNRNPF, RPS2P35,
POLR2L, DOLPP1, PRG2, BICRA, SLC6A19, KREMEN2, ACTBP11, ORAI1, NECTIN2, RPL18P13, XRCC6P5, CTB-162E12.1, RPL24P7, GPER1, MRPS12, XXBAC-BPG246D15.9, BYSL, RP11-313M3.1, NKD2, URGCP-MRPS24, PTBP1, RP11-425L10.1, TMUB1, PRR7, RP1-179P9.3,
GPX4, MTND1P15, SNRPD2, PRICKLE3, MAP1S, RWDD4P2, MRPL12, ZNF579, CALY, PPM1J, RP11-1042B17.1, LMAN2, UBQLN4P1, MBD6, GATA5, CADM4, SNRNP25, SDHAF1, CLTA, CCDC51, KEAP1, PCGF2, TFAP2A, AC145212.2, RHOG

Transcription factor: FOXA1 (forkhead box A1)
